# SCC25

Organism: Homo sapiens
Source: Harmonizome dataset DepMap CRISPR Gene Dependency
Set type: cell line
Association: gene-cell line associations by sensitivity of cell line to gene knockdown
Measurement: relative cell proliferation

Oral Cavity Squamous Cell Carcinoma cell line (Cancer Dependency Map)

Genes (273):
OR7A5, DHRS3, KRTAP19-4, DES, MAN2B1, CALM1, GJA4, TTLL5, C19orf38, NFIX, MUC16, GRIK1, KRTAP5-9, QTRT1, ELAVL3, SACK1H, FOLR1, CCDC77, LUC7L, SYT7, NT5C1A, TAS1R2, AGTPBP1, BSDC1, KRTAP8-1,
RBBP7, SNAI2, ZNF514, SLC22A9, ZNF287, ZNF625, KIF20B, CAPZA1, KDM6B, TIAL1, ASXL3, REG1B, SLC25A46, OLFM3, TCHP, CACNA1H, RGL3, PCDH20, MGLL, ST3GAL5, THNSL2, PLA2G4F, IMPA2, DNAL4, FABP1,
YIPF2, FIG4, NPC2, KRTAP13-4, SYCE2, ZNF878, MYL6B, ZNF226, SPICE1, FRA10AC1, TMEM74B, NRXN2, CLIC6, TAT, OR8U1, CHST4, DAGLA, CRAT, C1orf35, XCL2, NPAS4, CCDC159, ASCC2, IHO1, VAC14,
PCDHA10, HNRNPAB, TMED1, UNC45B, PUM1, COL5A3, CSDC2, RNF5, CCDC166, CDRT15L2, ZNF490, ANKRD29, MYO15A, SCGB1D1, ATP7B, MUSTN1, TAC3, OR4S1, C1orf216, RASGRP2, CBLIF, CIB4, WDR86, SMR3A, ACP5,
TP53BP1, CAMK2B, CWC27, CCDC28B, FCHO2, NTN5, TRIM7, NR6A1, WRAP73, ATP6V0A1, STEEP1, LRRC51, PLA2G3, PPP1R15A, OR1M1, RNH1, NXPH3, HSD3B2, HSPA13, DIAPH3, PRPF40B, DOLPP1, KRTAP19-1, TTC7B, NHLRC4,
JDP2, ZNF491, BRICD5, KLF1, TNFRSF13B, SLAMF7, ZNF442, ZDHHC1, LRRTM2, PIF1, CHRM4, ST6GALNAC4, PTF1A, FTMT, OR8I2, ALG8, PKN3, POMGNT2, TMEM200B, RAB40C, MYL6, SPMIP4, CYB5D2, ANKRD35, ABCA4,
RAB35, SLC22A12, EVA1B, SERPIND1, TIMM17A, UBB, USP16, PGLYRP3, ZNF362, FOXO3, CDC20B, KANK2, IFITM2, PPME1, TNF, MPO, CIZ1, AQP9, SNX18, COL8A2, TP63, ZNF441, CAMTA2, RAB5C, GC,
ELAPOR1, GJB2, NOS1AP, SEMA3G, NAA40, CTNNA2, CORIN, C1QA, CIRSR, TICAM2, ADAM11, ZNF80, CBLL1, VEGFB, CCDC88C, C1QB, PEMT, RNF115, TTC36, NDN, MS4A8, PABPC3, SLC22A25, PPY, SH3BGRL3,
ATP6V0E1, SPPL2C, C1QTNF9B, NYAP2, KCNE2, FAM120C, COL1A1, WNT6, REG3G, ZNF169, RAB3D, HDDC3, NGLY1, CTBP2, IGF2R, MCIDAS, BDKRB1, CFAP144, OR4L1, C20orf202, PCM1, PMM2, NFKBIL1, PTPRN, DNAJB6,
ZNF837, ALG6, NKAIN1, MSANTD1, SCMH1, TMSB4X, ARHGAP31, IER2, SH2D3C, H3C3, GAL3ST3, ADAT2, CYS1, DHX35, CWC25, BRI3, TWF2, OR5AN1, PITRM1, CHRNA6, PIPOX, CEP295, SET, CCDC14, FIS1,
MYF5, OR4B1, C1QTNF8, ALG10B, ATAD3B, HSD3B1, CTNNA1, TTR, TBC1D1, TACR2, MTFR1, STARD3NL, DRD2, ACTL7A, RWDD2B, KRTAP19-3, LPCAT1, KRT72, SCGB2A1, AQP7, NXNL1, TNFAIP3, FAM120AOS

Link: https://depmap.org/portal/cell_line/ACH-000188
